Organism: Homo sapiens
Source: miEAA, miRTarBase mature

microRNAs (4):
hsa-miR-193b-3p, hsa-miR-155-5p, hsa-miR-34a-5p, hsa-miR-484

microRNA set: UBQLN2
